# host-mediated suppression of viral transcription

Organism: Bos taurus
Source: Gene Ontology annotations
Aspect: biological process
Evidence codes: IEA electronic annotation; IMP mutant phenotype; ISS sequence or structural similarity

A process in which a host organism interferes with, inhibits or disrupts viral transcription.

Genes annotated directly (4):
- HMOX1 (heme oxygenase 1): involved in, IMP PMID:26510767; IEA
- CCL3 (chemokine (C-C motif) ligand 3): involved in, ISS in interaction with taxon 11676
- HMGA2 (high mobility group AT-hook 2): involved in, ISS
- ZNF639 (zinc finger protein 639): involved in, ISS; IEA

Genes annotated directly: involved in, IEA (7):
CCL5, HDAC1, HMOX2, INPP5K, JUN, POU2F3, TARDBP

Identifier: GO:0043922
Synonyms: negative regulation by host of viral transcription; negative regulation of viral transcription by host
Parent terms: is a host-mediated perturbation of viral transcription; is a host-mediated suppression of viral proces
